Organism: Saccharomyces cerevisiae S288C
Source: Gene Ontology annotations
Aspect: molecular function
Evidence codes: IDA direct assay

Genes annotated directly (2):
- MSH3 (mismatch repair protein MSH3): enables, IDA PMID:16781730
- MSH2 (mismatch repair ATPase MSH2): enables, IDA PMID:16781730

Complexes and other annotated entities (2):
- SPO16:ZIP2: enables, IDA PMID:30566683
- ZZS complex: enables, IDA PMID:30566683

GO term: double-strand/single-strand DNA junction binding
Binding to a DNA segment that contains double-stranded DNA flanked by a region of single-stranded DNA.
Identifier: GO:0000406
Parent terms: is a DNA secondary structure binding
